# AGN-PC-001QKA

Organism: Homo sapiens
Source: DSigDB
Evidence: Therapeutic Target Database

Inhibitor (7):
PRKCA, PRKCB, PRKCD, PRKCE, PRKCG, PRKCQ, PRKCZ
